Organism: Sus scrofa
Source: Gene Ontology annotations
Aspect: molecular function
Evidence codes: IBA biological aspect of ancestor; IEA electronic annotation; ISS sequence or structural similarity

Genes annotated directly (4):
- FGF5: enables, IBA; IEA
- FRS3: enables, IBA; IEA
- FGF1: enables, IBA; IEA; ISS
- FGF19: enables, IEA; IBA

Genes annotated directly: enables, IBA (10):
- FGF16
- FGF9
- KL (klotho)
- FGF6
- FGF4
- FGF22
- FGF20
- FGF2
- FGF3
- A0A286ZJU7

Genes annotated directly: enables, IEA (6):
FGF10, FGF23, FLRT1, FLRT2, FLRT3, KLB

Further genes annotated to more specific terms (3):
FGF17, FGF18, FGF7

GO term: fibroblast growth factor receptor binding
Binding to a fibroblast growth factor receptor (FGFR).
Identifier: GO:0005104
Synonyms: FGF receptor binding; FGFR binding
Parent terms: is a growth factor receptor binding
Child terms with annotated genes: type 1 fibroblast growth factor receptor binding (3); type 2 fibroblast growth factor receptor binding (4)
